Organism: Canis lupus familiaris
Source: Gene Ontology annotations
Aspect: cellular component
Evidence codes: IEA electronic annotation

Genes annotated directly (2):
- USH2A (usherin): located in, IEA
- WHRN (whirlin): located in, IEA

Further genes annotated to more specific terms (2):
PDZD7, USH1C

GO term: stereocilia ankle link
A stereocilia coupling link that is composed of a fine filament present in developing stereocilia that couples the bases of individual stereocilia to one another. They are not present in mature stereocilia.
Identifier: GO:0002141
Parent terms: is a stereocilia coupling link
Child terms with annotated genes: stereocilia ankle link complex (3)
